Organism: Homo sapiens
Source: Enrichr library MAGMA Drugs and Diseases
Set type: genes mapped to variants associated with a trait
Resource: https://github.com/nybell/drugsets/tree/main/DATA/GENESETS

Genes (34):
ABCB1 ADRA1A ADRA1B ADRA2A ADRA2B ADRA2C ANKK1 CHRM1 CHRM2 CHRM3 CHRM4 CHRM5 CNR1 CYP2D6 DRD1 DRD2 DRD3 DRD4 DRD5 FAAH HRH1 HTR1A HTR1B HTR1D HTR1E
HTR2A HTR2C HTR3A HTR6 HTR7 MC4R RABEP1 SH2B1 TAAR6

Gene list: Aripiprazole
